Organism: Mus musculus
Source: Gene Ontology annotations
Aspect: biological process
Evidence codes: IDA direct assay; IEA electronic annotation; IMP mutant phenotype; ISO sequence orthology

Genes annotated directly (4):
- Got1 (glutamic-oxaloacetic transaminase 1, soluble): acts upstream of or within, IDA (occurs in adipocyte) PMID:17545671 | involved in, ISO; IEA
- Lep (leptin): involved in, ISO; IEA
- Pck1 (phosphoenolpyruvate carboxykinase 1, cytosolic): acts upstream of or within, IMP PMID:11792850 | involved in, ISO; IEA
- Pgp (phosphoglycolate phosphatase): involved in, IDA PMID:26755581; ISO; IEA

GO term: glycerol biosynthetic process
The chemical reactions and pathways resulting in the formation of glycerol, 1,2,3-propanetriol, a sweet, hygroscopic, viscous liquid, widely distributed in nature as a constituent of many lipids.
Identifier: GO:0006114
Synonyms: glycerol anabolism; glycerol biosynthesis; glycerol formation; glycerol synthesis
Parent terms: is a glycerol metabolic process; is a alditol biosynthetic process
